Set: PMC2768990__F2
Species: Homo sapiens
Database: Harmonizome dataset PFOCR Pathway Figure Associations 2023
Description: BANs of differentially expressed genes in common between cell lines (Pathway Figure Optical Character Recognition, )
Study: PMC2768990
Link: https://pfocr.wikipathways.org/figures/PMC2768990__F2.html
Set type: pathway

Genes (15):
PIK3R3, FXYD3, LIPG, CADPS2, TAGLN, SSBP2, SLC26A2, GLIPR1, CRIPTO, DAB2, IFI16, FGF19, DHFR, SNTB1, KRT17
